L4 larva Ce
Caenorhabditis briggsae, WormBase development annotations

The fourth stage larva. At 25 Centigrade, it ranges 40-49.5 hours after fertilization, 26-35.5 hours after hatch.

Identifier: WBls:0000038
Parent terms: is a L4; part of larva Ce

Genes expressed at this stage (1):
- CBG11663: WBPaper00035320
